Organism: Homo sapiens
Source: Harmonizome dataset GAD Gene-Disease Associations
Set type: disease
Association: gene-disease associations curated from genetic association studies
Measurement: genetic association by data aggregation from genome-wide association and other genetic association studies

Genes (224):
INPP4B, UPRT, C4orf36, DAB2, CADPS, LMO3, DSCAM, BCAS1, TMEM132B, ARHGAP44, EGFLAM, SLC1A2, NHSL1, ARHGAP24, SCHIP1, ETV6, CTIF, MDH1B, NTRK2, SCFD1, CHST9, MTR, C1orf94, CYP2C19, SLIT2,
DMGDH, ACBD6, DOK6, SLC35F3, VAT1L, LUZP2, CENPP, ABLIM3, ZNF780B, CCDC50, CCDC91, CNTN6, KIAA1958, LMTK2, RASSF8, RNF111, ABCB11, PLXNA4, TMEM71, GABRB2, STYK1, KCNB2, CACNA2D1, ATF6, CLYBL,
PXDNL, SIPA1L2, SNCAIP, BRINP3, JAZF1, SYT14, CACNA1E, XKR4, TBC1D32, MYT1L, FAP, HSPA8, CNTNAP2, ABHD17C, LAMA2, HIVEP3, SYNE1, MMP16, JPH1, DLGAP1, ATXN7, TTF2, SNX16, ZMYND11, GLIS1,
LRP11, RTN4IP1, CNIH3, OR1C1, DAPK1, EPHA5, RAP1A, PDE10A, ANKRD44, POLR3G, ZNF569, ARPP21, NRG3, HK2, WDR7, EREG, OXCT1, TRPM3, KAZN, JKAMP, G2E3, GRM1, GPD2, PDE4B, MACROD2,
JAKMIP3, ACSBG2, ERBB4, ROR2, HS6ST3, MYRIP, NEGR1, CHD7, FAM135B, MAPK6, SRPX2, CSMD1, PLXDC2, ADGRG2, HIBADH, ALDH1L1, LHFPL1, CACNB2, KCNH5, MID1, IL1RAPL1, TRPC5, TMEM163, HECTD2, CYP2C18,
ANKRD2, CSNK2A2, NIBAN1, CFAP44, B3GLCT, CACNG4, PTPRD, GRM7, COX10, SGCZ, AIG1, ANKH, GAREM1, SYTL4, DNAH9, GALNT13, GBF1, C14orf39, ARHGEF38, TRPC4, TNRC6B, CTNNA3, EDIL3, GLRA2, CCDC171,
EIF4ENIF1, LRGUK, COL12A1, KIF26B, FSTL5, GJA5, GPC5, SLC2A13, SIX6, ATP10B, EIF4E2, PSEN2, PTPRT, ANKRD7, CPM, AGPS, RALYL, KCNIP4, SLC24A3, CLEC12A, RFC1, DGKB, HIRA, TMEM131L, PRKCE,
ASTN1, SLC31A2, ZNF385D, TENM1, PTPN3, GABRB1, RNF19A, SH3GL2, CHRNA5, GPHN, SEMA3C, CYP2C9, PAPPA, TANC1, CNTN4, LDAH, HMOX2, BCL2, PPP1R9A, NOL4, OTUD7A, ESRRG, MPP7, MEOX2, ATF2,
DLG2, OR4D10, ADD1, EFNA5, CACNA2D4, SLC10A1, SORCS1, ZNF492, FMN2, RGS12, LIMA1, GMDS, ADARB2, CNTN1, PTPRK, EPHA7, MAGI2, ITGA6, AFTPH, SHC4, CPNE4, PIK3C2B, PDE4D, EYS

Set: echocardiography
